cellular response to glucose stimulus
Arabidopsis thaliana, Gene Ontology annotations

Any process that results in a change in state or activity of a cell (in terms of movement, secretion, enzyme production, gene expression, etc.) as a result of a glucose stimulus.

Identifier: GO:0071333
Parent terms: is a intracellular glucose homeostasis; is a response to glucose; is a cellular response to hexose stimulus
Child terms with annotated genes: glucose mediated signaling pathway (6)
Aspect: biological process
Evidence codes: IBA biological aspect of ancestor; IDA direct assay; IEA electronic annotation; IEP expression pattern; IGI genetic interaction; IMP mutant phenotype

Genes annotated directly (15):
- BZO2H3 (bZIP transcription factor family protein): acts upstream of or within, IEP PMID:21844310 | involved in, IEP PMID:18841482
- AT3G19940 (Major facilitator superfamily protein): acts upstream of or within, IEP PMID:26893494
- AT4G00250 (DNA-binding storekeeper protein-related transcriptional regulator): acts upstream of or within, IMP PMID:27031427
- SBE2.2 (starch branching enzyme 2.2): involved in, IEP; IEA
- VIK (VH1-interacting kinase): involved in, IMP PMID:21838775
- NAC060 (NAC domain containing protein 60): involved in, IDA PMID:24625790
- AT1G27570 (phosphatidylinositol 3- and 4-kinase family protein): involved in, IBA
- bHLH104 (basic helix-loop-helix (bHLH) DNA-binding superfamily protein): acts upstream of or within, IGI with bHLH34 PMID:29321786 | involved in, IBA
- SBE2.1 (starch branching enzyme 2.1): involved in, IEP; IEA
- bHLH34 (basic helix-loop-helix (bHLH) DNA-binding superfamily protein): acts upstream of or within, IMP PMID:29321786 | involved in, IBA
- BZIP9 (basic leucine zipper 9): involved in, IEP PMID:18841482; IBA
- AT1G27595 (symplekin): acts upstream of or within, IMP PMID:26002908 | involved in, IBA
- AT4G00238 (DNA-binding storekeeper protein-related transcriptional regulator): acts upstream of or within, IMP PMID:27031427
- AT4G26410 (chromosome-associated kinesin): acts upstream of or within, IMP PMID:26528314
- bZIP1 (basic leucine-zipper 1): involved in, IEP PMID:18841482

Further genes annotated to more specific terms (6):
ABF2 GNC HXK1 VAB1 RPT5B AT5G25560
